# WAY-346360

Organism: Homo sapiens
Source: Probes & Drugs

Targets (5):
- CYP2C19 (cytochrome P450 family 2 subfamily C member 19): biochemical pActivity 4.83
- CYP2C9 (cytochrome P450 family 2 subfamily C member 9): biochemical pActivity 5.21
- CYP3A4 (cytochrome P450 family 3 subfamily A member 4): biochemical pActivity 4.84
- CYP1A2 (cytochrome P450 family 1 subfamily A member 2): biochemical pActivity 4.55
- CYP2D6 (cytochrome P450 family 2 subfamily D member 6 (gene/pseudogene)): biochemical pActivity 4.44
